SPIC human tf ARCHS4 coexpression
Homo sapiens, Enrichr library ARCHS4 TFs Coexp

Set type: genes whose expression correlates most with the named gene across public RNA-seq samples
Resource: http://amp.pharm.mssm.edu/archs4

Genes (299):
A4GALT, AARS2, ABHD12B, ABHD17AP5, AC004813.1, AC007325.2, AC008810.1, AC009060.1, AC011290.5, AC013470.8, AC017081.1, AC017081.3, AC021876.4, AC024937.6, AC026248.1, AC068279.3, AC073333.1, AC083899.3, AIRE, AK4P1, AKR1C6P, AL135745.1, AL136097.1, AL137860.1, AL138706.1,
ALPG, AP000705.8, APPL1, ASRGL1, ATAD3B, ATF5, ATG3, ATG9B, BIK, BMS1, BRDT, BRWD3, BTN1A1, C1QB, C1QL2, C2CD3, CACNG5, CCDC150P1, CCM2L, CD200R1L, CD2AP, CD320, CD5L, CD79B, CD81,
CDH12P2, CDHR1, CDRT4, CFAP58, CGB2, CGGBP1, CH507-9B2.2, CHST2, CICP4, CR1L, CSTF2T, CTC-518B2.8, CXorf49, CXorf49B, CYP2D8P, CYP2S1, DCAF4, DCPH1, DLX4, DNAJC15, DNMT3L, DNTT, DPPA2, DPPA3, DPPA3P2,
DPPA5, DPRX, DUX4L37, DUX4L50, ENPP7P14, EPO, EXOC3L1, F11R, FABP7, FAM151A, FAM25BP, FAM25G, FAM90A2P, FCMR, FGF4, FNDC10, FOXI3, FOXO1, FOXR1, FRAT2, FXYD4, GALNT7, GATA6, GCM2, GDF3,
GGT3P, GIP, GLDC, GPR75, GRID2IP, GSC, GSTT2B, HASPIN, HAUS4, HDGFL1, HIC2, HMGB3P17, HNRNPA1P18, HNRNPA1P38, HNRNPA3P2, HORMAD1, HPDL, HS3ST6, HSPA12B, HSPD1P8, HUWE1, IGHV5-78, IGHV7-81, IGKV1D-8, IL34,
ILRUN, KAZN, KHDC1L, KHDC1P1, KHDC3L, KLF7P1, KLHL18, KLHL4, KLRG2, KRT16P1, KRT16P3, KRT18P31, LAPTM5, LARP4, LETM1P2, LILRA2, LIM2, LMO7DN, LRIT2, LRRC37A7P, LRRC38, LRRFIP1, LSG1, LSM12P1, LVRN,
LYVE1, MAP10, MERTK, METTL21A, MLXIP, MRPL18, MRPL3P1, MRPL40P1, MRS2, MTIF2, MTND4P6, MTNR1B, MTRNR2L1, MTRNR2L10, MTRNR2L6, MYBL2, MYBPHL, MYCBP, NAA11, NANOG, NANOGP1, NANOGP8, NLRP2, NLRP7, NOS3,
NPM1P26, NR5A1, NRBP2, NUDT4, OFCC1, OLAH, ORC6, OXT, PDCL3P4, PDIK1L, PDPK1, PHKA1, PIF1, PIK3AP1, PIKFYVE, PITPNM3, PJVK, PLPP1, POLR2M, PPP1R8, PRDM14, PRDX1, PTCHD3, PTPRB, PTPRU,
QRSL1, RAB15, RAG2, RBMY2FP, RCBTB1, REST, RGS17P1, RIC1, RNF125, RP11-12J10.3, RP11-134E15.1, RP11-195B21.3, RP11-219A15.1, RP11-257K9.8, RP11-265D19.6, RP11-366M4.11, RP11-402P6.12, RP11-548K12.6, RP11-561N12.2, RP11-603K19.1, RP11-807H22.6, RP11-974F13.1, RP3-395C13.1, RPL12P28, RPL29P2,
RPL30P13, RPL35AP15, RPL35AP26, RPL36P2, RRAD, SDR42E2, SEPHS2, SEPTIN7P6, SESN1, SETD6, SH3GL1P3, SHPK, SIAH1, SLC25A16, SLC25A44, SLC8B1, SLCO4C1, SPAG11A, SRSF10P1, STAB2, STRCP1, SUSD2, SYCE1, TAF4B, TAFA2,
TATDN2P1, TBCD, TCP10L2, TEAD4, TET1, TFAP2D, TFCP2L1, TGS1, TMT1B, TOP2B, TP53INP1, TPT1, TRIM60, TRIM75, TUBB4A, UBE2J1, UPP1, USP28, UTF1, UTS2R, VCX3A, VN1R85P, VPREB3, VTI1BP1, WDHD1,
WDR64, ZAN, ZBTB10, ZFP42, ZFP57, ZNF207, ZNF208, ZNF257, ZNF280A, ZNF280D, ZNF296, ZNF45, ZNF486, ZNF534, ZNF600, ZNF652P1, ZNF675, ZNF676, ZNF718, ZNF723, ZNF727, ZNF728, ZSCAN32, ZYG11A
